Organism: Homo sapiens
Source: ChEA3 tissue library, circulatory
Content: genes co-expressed with the factor in samples of this tissue

Co-expressed genes (300):
CPZ, PPP1R1B, GREM2, SOD3, PDE1A, PODN, FAIM2, SLIT3, C20orf141, LHX9, HSPB6, LRRN4CL, GPR78, CPA1, SERPING1, MYBPH, RP11-57A19.6, TNXB, MARK2P14, OR10T1P, TAFA5, TMEM119, RAB3IL1, CD248, SERPINF1,
FBLN2, FZD1, HPD, CPA5, KCNIP3, CRLF1, LCNL1, LURAP1L, PCOLCE, PSG5, SVEP1, ROR2, PKDCC, ADCY3, ROR1, CYTH3, TRH, PLPP3, TRIM51JP, XAGE2, SNAI2, SERPINB12, CMKLR2, HSPB2-C11orf52, C1orf198,
CEMIP, KAZALD1, SLC1A7, SNED1, EHBP1, SERPINB3, ADH1A, STS, GSC, FAM149A, ART5, TMEM229A, PROS1, MSX2, EMILIN2, DYNLL2, OLFML3, ADH5, SH2D4A, KCNS2, MRGPRF, VASN, ALDH9A1, PCDH18, DRD1,
SECTM1, MEST, CCDC80, SERPINB4, RAD23B, RP5-1024G6.9, MXRA8, PIGQP1, ADH1C, CTD-3244O18.5, MDGA1, OLFML1, C1R, PRRT4, ECM1, EYA2, BOC, ADRA2A, FAM20A, NID2, ARHGAP20, OR1H1P, GGTLC4P, PRR16, COL6A1,
C4B_2, NFE2, EPHA5, SYNDIG1, PCDHGC3, COL6A2, GAS1, FMOD, RPS23P3, WNT2, NFASC, LMO4, ATF5, C22orf31, PAMR1, RP11-62C3.10, TMEM198, CFD, PCBP3, ANKRD13A, DOK5, STMN2, PNMA8B, NT5C1B, SPATA20P1,
PRSS30P, TMEM196, GDF10, BMERB1, PTGDS, IL20RA, ITGBL1, UBE2E2, MMP23A, COPZ2, CXXC5, EPHB3, PDGFRB, PRRX1, KCND2, ISLR, AC234582.1, RAP2CP1, VSIR, RP11-295K3.1, AP000322.53, CH507-396I9.3, KCND3, ANGPTL2, ZCCHC24,
COL1A1, PGRMC2, FGF9, TMEM59L, MEIS3, C1S, THBS3, KANK2, SMIM10L2B, TBX15, CHI3L1, SERPINE2, OR13J1, BIRC7, RP11-259P15.4, NGF, VGLL3, PRKG2, SPTBN4, EPS8, NFIX, AVPI1, PIANP, ADAMTS15, FBLN1,
ERICH2, ADAMTS1, RNF112, BACE1, DIRAS1, SLC6A9, CCDC8, SLC17A2, PDGFRA, MYOC, MFAP4, ADGRD1, RP11-278J20.2, INHA, SP9, DMGDH, IGFBP4, DENND2B, CYBRD1, SPIN3, SIX2, B3GNT9, SLC66A3, FRMPD4, SNHG32,
ADAM33, C8orf89, RP1-69E11.3, TMEM200B, UBL4B, TSEN15, TBX18, INMT, PNMA3, PDGFD, RP11-301M17.1, SLC1A5, HDDC2, ELOVL3, CGREF1, SPA17P1, OSMR, HHIPL2, RPSAP70, MAPK10, DACT2, NT5C2, ENPP2, ARL4D, BST1,
BPIFB4, PENK, PLEKHA4, IL1R1, RSPO4, COL1A2, POU2AF3, HEPH, RARG, CYP11A1, ASS1, GLIS2, TWIST2, VIT, SLC25A15P4, SOCS5, PCYOX1, TUB, ITGA7, DAB1, COL21A1, JDP2, SORCS2, C14orf132, ALDH3B1,
B4GALT4, RNH1, PTPRQ, MAP6, GPNMB, ARNT2, CNTN5, KCNA4, DCN, GS1-259H13.13, PHGDH, CREB3L1, GSTA3, PTX3, CPA2, OR7E102P, RECK, CLCNKA, NIPAL2, PDZRN3, TSKS, MOXD1, OR2A25, IL7, ALPK2,
PARP3, LYNX1, MFGE8, MEIS3P1, TTC7A, TNNC2, IL36R, ACOX2, DRD5P2, BICC1, SNX21, SALL4P7, XXBAC-BPG116M5.17, XPNPEP2, CRABP2, PTGFR, PTGIS, PPIEL, PDLIM2, DNM1P17, MMP23B, OR7E28P, ADAMTS2, ASAP3, POM121L9P

Transcription factor: OSR1 (odd-skipped related transcription factor 1)
